Phenotype GeneRIF
Organism: Danio rerio
Source: FishEnrichr
Each entry lists genes linked to the term through PubMed papers that mention both.

kctd13, nes, sox3, sox2, fbl, rfng, sgca, rac3b (regulation of neurogenesis)
trim69, her4.2, jun, hdac3, msrb3, slc26a2, dtx4a (regulation of neuron apoptotic process)
nr0b1, ctnnb1, shha, jupa, bmp4, bmp2b, atp2b1a, sp7 (regulation of odontogenesis)
dre-mir-722, nfe2l2a, rac2, prdx1, hdac6, klf9 (regulation of reactive oxygen species metabolic process)
clcn2a, clcn2b, kcnh6a, clcn2c, rnf207b (regulation of resting membrane potential)
shha, ip6k2a, olig2, prrc1, prkar1aa, smo (regulation of smoothened signaling pathway)
adrb2b, cxcr4a, ilk, lrrc39, adrb1, adrb2a, tnnt2a (regulation of the force of heart contraction)
her1, ctcf, slc7a6os, aggf1, runx1, her7, ca15b (regulation of transcription by RNA polymerase II)
onecut1, vps33b, slc12a10.2, slc4a4a, slc34a2a (renal absorption)
ednraa, atp6v1aa, slc4a4a, edn1, prl (renal water transport)
casp3a, gbx2, smyd1a, crhb, prdx1, hsp90aa1.2, hdac6 (response to heat)
kiss1, vegfaa, il1b, nptx2a, gcgra, gcgrb (response to light stimulus)
nupr1a, nme2b.2, myog, gapdh, gphna, mstnb (response to starvation)
mst1ra, pax7a, gnb1a, mpeg1.1, lyn, pax7b, mapk8b, mapk14a (response to wounding)
mir133b, 192346, robo3, csrp1a, canx, valopa (reticular formation)
npas4l, mdka, her4.2, sox11a, sox11b, rock2a, inaa, opn5 (retinal inner nuclear layer)
mdka, rock2a, asic4b, asic4a, asic2, inaa, opn5 (retinal outer nuclear layer)
irx7, mdka, smarca4a, guca1c, bhlhe22, asic4b, asic4a, asic2 (retinal outer plexiform layer)
her4.2, rock2a, opn5, noctb, nocta (retinal photoreceptor layer)
npas4l, ehd1b, yap1, ehd3, wwtr1, lama1 (retinal pigment epithelium development)
rho, six7, rbp3, kif3a (retinal rod cell development)
cyfip2, alcama, efnb2a, alcamb, igf2bp1, rb1 (retinotectal tract)
mapk8ip3, dync1h1, ntf3, actr10, spast, kif5aa, mapk8b (retrograde axonal transport)
sost, met, cdh2, fgf8a, tp53, pcdh1g18, klf8 (rhombic lip)
met, znf703, hoxb4a, tp53, klf8, hnf1ba, fgf8a, fgf3 (rhombomere 8)
pwp2h, tp53, mtor, kri1, utp4 (ribosomal small subunit biogenesis)
rpl5a, ddx27, polr1c, fbl, polr1d, rpl22, urb2, rpl22l1 (ribosome biogenesis)
opn1sw2, opn4.1, ctbp2l, opn4xb, 566638, nyx, opn4a (rod bipolar cell)
zic1, wnt1, tbx16, foxg1a, tbxta, mycbp2, zic4, foxj1a (roof plate)
zic1, wnt1, tbx16, foxg1a, tbxta, mycbp2, zic4, foxj1a (roof plate formation)
appb, shha, fzd7b, msgn1, appa (segmental plate)
hdac1, ildr1b, slc26a2, adgrg6, vdrb, fgf4, mif (semicircular canal)
ar, bmp15, dmrt1, gsdf, foxl2a (sex determination)
ar, mir34a, kiss1, lrh1, cyp19a1a, gsk3ab, gnrh3, kcnk10a (sexual reproduction)
ifitm1, ifitm5, chrd, dkk1b, hoxd4a, nkx2-5, pmaip1, dio3b (shield)
cacna1c, tp53, foxo3a, atr, vhl (signal transduction in response to DNA damage)
192346, isl1a, nkx2.7, nkx2-5, gnb5b, shox2 (sinoatrial node)
rad21a, runx1, runx3, esco2, nipblb (sister chromatid cohesion)
qkia, pax7a, tpm3, dyrk2, atoh8, kif5ba, pax7b, tpcn2 (skeletal muscle cell differentiation)
ghra, ambra1a, ddx27, ambra1b, smad4a, ghrb, pax7a, pax7b (skeletal muscle cell proliferation)
